Elevated expression in Colonocytes (cell type)
Homo sapiens, Human Protein Atlas

Genes (659):
- A1CF: (cell type enhanced, 141.7 nCPM)
- ABCB1: (cell type enhanced, 256.0 nCPM)
- ABCC3: (cell type enhanced, 358.2 nCPM)
- ABCG2: (group enriched, 104.6 nCPM)
- ABHD17C: (cell type enhanced, 235.3 nCPM)
- ABHD3: (cell type enhanced, 425.4 nCPM)
- ABRACL: (cell type enhanced, 266.9 nCPM)
- ACAA1: (cell type enhanced, 311.3 nCPM)
- ACAA2: (cell type enhanced, 297.7 nCPM)
- ACADS: (cell type enhanced, 276.5 nCPM)
- ACHE: (cell type enhanced, 78.6 nCPM)
- ACKR2: (cell type enhanced, 9.5 nCPM)
- ACOT8: (cell type enhanced, 93.2 nCPM)
- ACSL5: (cell type enhanced, 206.7 nCPM)
- ACSS2: (cell type enhanced, 244.1 nCPM)
- ACVRL1: (cell type enhanced, 121.4 nCPM)
- ACY1: (group enriched, 32.3 nCPM)
- ADAP1: (cell type enhanced, 75.5 nCPM)
- ADGRF4: (cell type enhanced, 16.5 nCPM)
- ADGRG7: (cell type enhanced, 22.0 nCPM)
- ADH1C: (cell type enhanced, 55.7 nCPM)
- ADTRP: (cell type enhanced, 156.4 nCPM)
- AFMID: (cell type enhanced, 223.6 nCPM)
- AGPAT2: (cell type enhanced, 619.9 nCPM)
- AGR3 (anterior gradient 3, protein disulphide isomerase family member): (cell type enhanced, 531.5 nCPM)
- AHCY: (cell type enhanced, 89.6 nCPM)
- AIFM3: (cell type enhanced, 8.7 nCPM)
- AK1: (cell type enhanced, 106.0 nCPM)
- AKAP19: (cell type enhanced, 361.4 nCPM)
- AKR1B10: (cell type enhanced, 167.6 nCPM)
- ALPG: (cell type enhanced, 1.3 nCPM)
- AMACR: (cell type enhanced, 12.3 nCPM)
- AMN: (cell type enhanced, 601.8 nCPM)
- ANKRD22: (cell type enhanced, 98.3 nCPM)
- ANKRD40CL: (cell type enhanced, 144.0 nCPM)
- ANKRD9: (cell type enhanced, 159.7 nCPM)
- ANO9: (cell type enhanced, 82.2 nCPM)
- AOC1: (cell type enhanced, 367.0 nCPM)
- AP1M2: (cell type enhanced, 140.4 nCPM)
- APOBR: (cell type enhanced, 111.2 nCPM)
- AQP12A (aquaporin 12A): (cell type enhanced, 1.4 nCPM)
- AQP8 (aquaporin 8): (cell type enriched, 1686.5 nCPM)
- ARHGEF16: (cell type enhanced, 79.2 nCPM)
- ARL14: (cell type enhanced, 352.8 nCPM)
- ARL6IP4: (cell type enhanced, 113.5 nCPM)
- ARPC4-TTLL3: (cell type enhanced, 22.6 nCPM)
- ARRDC4: (cell type enhanced, 84.6 nCPM)
- ARSL: (cell type enhanced, 51.3 nCPM)
- ASL: (cell type enhanced, 239.8 nCPM)
- ASS1: (cell type enhanced, 290.0 nCPM)
- ATG4D: (cell type enhanced, 103.2 nCPM)
- ATP10B (ATPase phospholipid transporting 10B (putative)): (cell type enhanced, 221.3 nCPM)
- ATP2C2 (ATPase secretory pathway Ca2+ transporting 2): (cell type enhanced, 152.0 nCPM)
- ATP5F1D: (cell type enhanced, 1787.9 nCPM)
- ATP5MC3 (ATP synthase membrane subunit c locus 3): (cell type enhanced, 1455.0 nCPM)
- ATP5ME: (cell type enhanced, 1506.0 nCPM)
- ATP5MK: (cell type enhanced, 1411.5 nCPM)
- B3GNT3: (cell type enhanced, 122.5 nCPM)
- B3GNT5: (cell type enhanced, 305.9 nCPM)
- B3GNT7: (cell type enhanced, 393.6 nCPM)
- B4GALNT2: (cell type enhanced, 38.8 nCPM)
- B4GALNT3: (cell type enhanced, 347.7 nCPM)
- BAK1: (cell type enhanced, 43.8 nCPM)
- BATF2: (cell type enhanced, 20.6 nCPM)
- BCL2L15: (cell type enhanced, 92.1 nCPM)
- BEST4: (cell type enhanced, 419.6 nCPM)
- BLOC1S1: (cell type enhanced, 711.0 nCPM)
- BMP2: (cell type enhanced, 91.0 nCPM)
- BMP3: (cell type enhanced, 55.1 nCPM)
- BNIP5: (cell type enhanced, 422.2 nCPM)
- BPNT1: (cell type enhanced, 51.2 nCPM)
- BSG: (cell type enhanced, 1506.8 nCPM)
- BTNL3: (cell type enhanced, 135.1 nCPM)
- BTNL8: (group enriched, 177.0 nCPM)
- C11orf86: (group enriched, 190.4 nCPM)
- C19orf33: (cell type enhanced, 2467.9 nCPM)
- C1orf115: (cell type enhanced, 79.0 nCPM)
- C1orf210: (cell type enhanced, 107.2 nCPM)
- C1QTNF12: (group enriched, 123.5 nCPM)
- C2orf72: (cell type enhanced, 40.6 nCPM)
- C3orf52: (cell type enhanced, 183.6 nCPM)
- C9orf152: (cell type enhanced, 60.3 nCPM)
- CA1: (group enriched, 2197.3 nCPM)
- CA12: (cell type enhanced, 453.5 nCPM)
- CA2: (cell type enhanced, 2144.8 nCPM)
- CA4: (cell type enriched, 1261.8 nCPM)
- CA7: (cell type enhanced, 504.1 nCPM)
- CALML4: (cell type enhanced, 21.0 nCPM)
- CAMK2N1: (cell type enhanced, 495.7 nCPM)
- CANT1: (cell type enhanced, 134.8 nCPM)
- CAPN5: (cell type enhanced, 158.4 nCPM)
- CARD10: (cell type enhanced, 25.8 nCPM)
- CASP10: (cell type enhanced, 66.8 nCPM)
- CASP5: (cell type enhanced, 30.4 nCPM)
- CASP7: (cell type enhanced, 160.8 nCPM)
- CBLC: (cell type enhanced, 160.4 nCPM)
- CCDC195: (cell type enhanced, 1.6 nCPM)
- CCDC68 (coiled-coil domain containing 68): (cell type enhanced, 116.1 nCPM)
- CCL15: (cell type enhanced, 7.8 nCPM)
- CCL28: (cell type enhanced, 205.3 nCPM)
- CCNE2: (cell type enhanced, 35.8 nCPM)
- CCNI2: (cell type enhanced, 9.6 nCPM)
- CCNYL1: (cell type enhanced, 189.2 nCPM)
- CD177: (group enriched, 379.3 nCPM)
- CDA: (cell type enhanced, 321.5 nCPM)
- CDC42BPG: (cell type enhanced, 33.7 nCPM)
- CDC42EP5: (cell type enhanced, 5.2 nCPM)
- CDH17: (cell type enhanced, 702.7 nCPM)
- CDHR1: (cell type enhanced, 65.7 nCPM)
- CDHR5: (group enriched, 119.8 nCPM)
- CDKN2B: (cell type enhanced, 232.6 nCPM)
- CDX1: (cell type enhanced, 351.9 nCPM)
- CDX2 (caudal type homeobox 2): (cell type enhanced, 284.5 nCPM)
- CEACAM1: (cell type enhanced, 898.9 nCPM)
- CEACAM16: (cell type enhanced, 3.3 nCPM)
- CEACAM5: (group enriched, 184.2 nCPM)
- CEACAM6: (cell type enhanced, 473.1 nCPM)
- CEACAM7: (group enriched, 169.1 nCPM)
- CEBPA: (cell type enhanced, 75.8 nCPM)
- CENPX: (cell type enhanced, 283.8 nCPM)
- CEP170B: (cell type enhanced, 56.7 nCPM)
- CES3: (cell type enhanced, 102.7 nCPM)
- CFL1: (cell type enhanced, 2419.1 nCPM)
- CGN: (cell type enhanced, 143.1 nCPM)
- CHCHD10: (cell type enhanced, 1429.4 nCPM)
- CHMP4B (charged multivesicular body protein 4B): (cell type enhanced, 483.2 nCPM)
- CHP1: (cell type enhanced, 442.6 nCPM)
- CHP2: (cell type enhanced, 320.5 nCPM)
- CHST5: (cell type enhanced, 27.3 nCPM)
- CIB1: (cell type enhanced, 615.3 nCPM)
- CIST1: (cell type enhanced, 204.2 nCPM)
- CKB: (cell type enhanced, 6345.6 nCPM)
- CKMT1A: (cell type enhanced, 122.8 nCPM)
- CKMT1B: (cell type enhanced, 155.6 nCPM)
- CLCN2 (chloride voltage-gated channel 2): (cell type enhanced, 65.6 nCPM)
- CLDN3: (cell type enhanced, 2780.7 nCPM)
- CLDN4: (cell type enhanced, 2493.7 nCPM)
- CLDN7: (cell type enhanced, 34.1 nCPM)
- CLDN8 (claudin 8): (cell type enhanced, 74.5 nCPM)
- CLRN3: (cell type enhanced, 108.9 nCPM)
- CLTB: (cell type enhanced, 688.4 nCPM)
- CMBL: (cell type enhanced, 204.8 nCPM)
- CNNM4 (cyclin and CBS domain divalent metal cation transport mediator 4): (cell type enhanced, 143.2 nCPM)
- COL17A1: (cell type enhanced, 148.3 nCPM)
- COMTD1: (cell type enhanced, 252.3 nCPM)
- CORO1B: (cell type enhanced, 245.3 nCPM)
- COX4I1: (cell type enhanced, 2801.3 nCPM)
- COX5A: (cell type enhanced, 1154.4 nCPM)
- COX5B: (cell type enhanced, 2717.1 nCPM)
- COX6A1: (cell type enhanced, 295.8 nCPM)
- COX6B1: (cell type enhanced, 1932.4 nCPM)
- COX6B2: (cell type enhanced, 7.9 nCPM)
- COX7B: (cell type enhanced, 1436.6 nCPM)
- COXFA4L3: (cell type enhanced, 3918.2 nCPM)
- CPA6: (cell type enhanced, 228.4 nCPM)
- CPTP: (cell type enhanced, 82.0 nCPM)
- CRB3: (cell type enhanced, 131.8 nCPM)
- CRYBB3: (cell type enhanced, 2.3 nCPM)
- CSKMT: (cell type enhanced, 114.8 nCPM)
- CTSS: (cell type enhanced, 484.0 nCPM)
- CYC1 (cytochrome c1): (cell type enhanced, 554.8 nCPM)
- CYCS: (cell type enhanced, 1028.9 nCPM)
- CYP2S1: (cell type enhanced, 26.8 nCPM)
- CYP3A5: (cell type enhanced, 613.5 nCPM)
- CYP4F12: (cell type enhanced, 76.1 nCPM)
- DALRD3: (cell type enhanced, 149.3 nCPM)
- DCTPP1: (cell type enhanced, 136.7 nCPM)
- DDAH2: (cell type enhanced, 101.2 nCPM)
- DGKQ: (cell type enhanced, 32.1 nCPM)
- DHPS (deoxyhypusine synthase): (cell type enhanced, 19.1 nCPM)
- DHRS11: (cell type enhanced, 6.2 nCPM)
- DHRS9: (cell type enhanced, 385.2 nCPM)
- DISP2: (cell type enhanced, 26.8 nCPM)
- DLL4: (cell type enhanced, 55.5 nCPM)
- DNAJC22: (cell type enhanced, 44.3 nCPM)
- DOK4: (cell type enhanced, 94.8 nCPM)
- DQX1: (cell type enhanced, 20.0 nCPM)
- DSC2: (cell type enhanced, 404.7 nCPM)
- DSG2: (cell type enhanced, 380.6 nCPM)
- DSG4: (cell type enhanced, 2.4 nCPM)
- DYRK2: (cell type enhanced, 86.8 nCPM)
- EDN1: (cell type enhanced, 167.4 nCPM)
- EEF1G (eukaryotic translation elongation factor 1 gamma): (cell type enhanced, 38.6 nCPM)
- EFNA2: (cell type enhanced, 68.3 nCPM)
- EFNB1: (cell type enhanced, 53.1 nCPM)
- EFNB2: (cell type enhanced, 179.3 nCPM)
- EIF4EBP3 (eukaryotic translation initiation factor 4E binding protein 3): (cell type enhanced, 17.0 nCPM)
- EIF5AL1: (cell type enhanced, 35.6 nCPM)
- ELF3: (cell type enhanced, 1283.5 nCPM)
- ELL3: (cell type enhanced, 1.3 nCPM)
- ELMO3: (cell type enhanced, 63.7 nCPM)
- ENSG00000111780: (cell type enhanced, 56.0 nCPM)
- ENSG00000259784: (cell type enhanced, 3.8 nCPM)
- ENSG00000260342: (cell type enhanced, 9.3 nCPM)
- ENSG00000262660: (cell type enhanced, 38.6 nCPM)
- ENSG00000264668: (cell type enhanced, 6.2 nCPM)
- ENSG00000267261: (cell type enhanced, 28.1 nCPM)
- ENSG00000267881: (group enriched, 209.3 nCPM)
- ENSG00000273047: (cell type enhanced, 2.4 nCPM)
- ENSG00000280571: (cell type enhanced, 16.2 nCPM)
- ENSG00000282988: (cell type enhanced, 87.7 nCPM)
- ENSG00000285526: (cell type enhanced, 1.3 nCPM)
- ENSG00000286015: (cell type enhanced, 51.7 nCPM)
- ENSG00000290318: (cell type enhanced, 5.6 nCPM)
- ENTPD2: (cell type enhanced, 26.1 nCPM)
- ENTPD5: (cell type enhanced, 187.5 nCPM)
- ENTPD8: (group enriched, 125.7 nCPM)
- EPB41L4B: (cell type enhanced, 178.6 nCPM)
- EPCAM: (cell type enhanced, 2714.8 nCPM)
- EPHA10: (cell type enhanced, 33.1 nCPM)
- EPS8: (cell type enhanced, 904.6 nCPM)
- EPS8L3: (cell type enhanced, 199.9 nCPM)
- ERN2: (cell type enhanced, 109.3 nCPM)
- ESPN: (cell type enhanced, 166.2 nCPM)
- ESRRA: (cell type enhanced, 198.7 nCPM)
- ETHE1: (cell type enhanced, 1275.3 nCPM)
- F2RL1: (cell type enhanced, 112.2 nCPM)
- FA2H: (cell type enhanced, 222.3 nCPM)
- FABP1: (cell type enhanced, 24611.3 nCPM)
- FAM162A: (cell type enhanced, 541.8 nCPM)
- FAM163B: (cell type enhanced, 6.9 nCPM)
- FBLIM1: (cell type enhanced, 241.1 nCPM)
- FCGRT: (cell type enhanced, 600.5 nCPM)
- FDPS: (cell type enhanced, 712.8 nCPM)
- FOXA3: (cell type enhanced, 78.2 nCPM)
- FOXD2: (cell type enhanced, 24.1 nCPM)
- FOXH1: (cell type enhanced, 2.8 nCPM)
- FRMD1: (group enriched, 88.0 nCPM)
- FTH1: (cell type enhanced, 17788.5 nCPM)
- FUCA1: (cell type enhanced, 187.6 nCPM)
- FUT2: (cell type enhanced, 94.2 nCPM)
- FUT6: (cell type enhanced, 56.7 nCPM)
- FXYD3: (cell type enhanced, 108.3 nCPM)
- FZD5 (frizzled class receptor 5): (cell type enhanced, 96.7 nCPM)
- GABARAP: (cell type enhanced, 268.2 nCPM)
- GAL3ST1 (galactose-3-O-sulfotransferase 1): (cell type enhanced, 17.0 nCPM)
- GAL3ST2: (cell type enhanced, 3.9 nCPM)
- GALNT12: (cell type enhanced, 100.4 nCPM)
- GALNT5: (cell type enhanced, 84.8 nCPM)
- GAS2L3: (cell type enhanced, 67.8 nCPM)
- GATD3: (cell type enhanced, 26.3 nCPM)
- GBP3: (cell type enhanced, 85.7 nCPM)
- GCNT1: (cell type enhanced, 283.3 nCPM)
- GCNT3 (glucosaminyl (N-acetyl) transferase 3, mucin type): (cell type enhanced, 268.9 nCPM)
- GDPD2: (cell type enhanced, 24.4 nCPM)
- GFER (growth factor, augmenter of liver regeneration): (cell type enhanced, 150.2 nCPM)
- GGT1: (cell type enhanced, 22.4 nCPM)
- GGT6: (cell type enhanced, 177.1 nCPM)
- GIPC1: (cell type enhanced, 463.4 nCPM)
- GIPR: (cell type enhanced, 50.4 nCPM)
- GJB1 (gap junction protein beta 1): (cell type enhanced, 64.7 nCPM)
- GLRA2: (cell type enhanced, 42.6 nCPM)
- GNA11 (G protein subunit alpha 11): (cell type enhanced, 219.0 nCPM)
- GNG5: (cell type enhanced, 334.1 nCPM)
- GOLM1: (cell type enhanced, 396.6 nCPM)
- GPA33: (cell type enhanced, 636.1 nCPM)
- GPR15LG: (cell type enhanced, 963.0 nCPM)
- GPR35: (cell type enhanced, 88.9 nCPM)
- GPR39: (cell type enhanced, 104.3 nCPM)
- GPRC5A: (cell type enhanced, 729.4 nCPM)
- GPRIN2: (cell type enhanced, 20.3 nCPM)
- GPT: (cell type enhanced, 150.3 nCPM)
- GPX2: (cell type enhanced, 473.7 nCPM)
- GRTP1: (cell type enhanced, 117.1 nCPM)
- GSDMA: (cell type enhanced, 4.4 nCPM)
- GSDMB: (cell type enhanced, 62.2 nCPM)
- GUCA2A: (group enriched, 5337.3 nCPM)
- GUCA2B: (group enriched, 1492.9 nCPM)
- GUCY2C: (cell type enhanced, 126.0 nCPM)
- H2BC5: (cell type enhanced, 215.5 nCPM)
- H3C12: (cell type enhanced, 167.0 nCPM)
- H4C11: (cell type enhanced, 18.4 nCPM)
- HDHD3: (cell type enhanced, 299.8 nCPM)
- HECTD3: (cell type enhanced, 35.0 nCPM)
- HEPH: (cell type enhanced, 322.5 nCPM)
- HES1: (cell type enhanced, 1050.4 nCPM)
- HHLA2: (group enriched, 491.1 nCPM)
- HIGD1A: (cell type enhanced, 15.3 nCPM)
- HK2: (cell type enhanced, 164.0 nCPM)
- HLA-F: (cell type enhanced, 90.5 nCPM)
- HMGCS1: (cell type enhanced, 539.3 nCPM)
- HMGCS2: (cell type enhanced, 497.2 nCPM)
- HNF1A: (cell type enhanced, 15.0 nCPM)
- HNF4A (hepatocyte nuclear factor 4 alpha): (cell type enhanced, 443.6 nCPM)
- HNF4G: (cell type enhanced, 272.8 nCPM)
- HOXA13: (cell type enhanced, 37.9 nCPM)
- HOXB13: (cell type enhanced, 140.1 nCPM)
- HOXB6: (cell type enhanced, 3.1 nCPM)
- HOXB7 (homeobox B7): (cell type enhanced, 119.4 nCPM)
- HOXD1: (cell type enhanced, 27.6 nCPM)
- HOXD10: (cell type enhanced, 35.3 nCPM)
- HOXD12: (cell type enhanced, 1.3 nCPM)
- HOXD13: (cell type enhanced, 10.9 nCPM)
- HR: (cell type enhanced, 32.6 nCPM)
- HRCT1: (cell type enhanced, 225.2 nCPM)
- HSD11B2 (hydroxysteroid 11-beta dehydrogenase 2): (cell type enhanced, 565.1 nCPM)
- HSD17B2: (cell type enhanced, 215.8 nCPM)
- ID2: (cell type enhanced, 750.3 nCPM)
- IFI27: (cell type enhanced, 2261.0 nCPM)
- IFI35 (interferon induced protein 35): (cell type enhanced, 73.1 nCPM)
- IGSF9: (cell type enhanced, 61.8 nCPM)
- IHH: (cell type enhanced, 54.4 nCPM)
- IL10RB: (cell type enhanced, 51.3 nCPM)
- IL17RE: (cell type enhanced, 88.2 nCPM)
- IL22RA1: (cell type enhanced, 31.9 nCPM)
- IL32: (cell type enhanced, 1212.8 nCPM)
- IMPDH2: (cell type enhanced, 36.5 nCPM)
- INAVA: (cell type enhanced, 112.7 nCPM)
- INF2: (cell type enhanced, 157.5 nCPM)
- INPP5J: (cell type enhanced, 28.2 nCPM)
- IQCM: (cell type enhanced, 80.2 nCPM)
- ISG15 (ISG15 ubiquitin like modifier): (cell type enhanced, 204.8 nCPM)
- ISX: (cell type enhanced, 32.2 nCPM)
- ITM2C: (cell type enhanced, 2242.8 nCPM)
- ITPRID2: (cell type enhanced, 340.5 nCPM)
- IYD: (cell type enhanced, 26.1 nCPM)
- KAZALD1: (cell type enhanced, 21.3 nCPM)
- KCNK5: (cell type enhanced, 82.3 nCPM)
- KCTD5: (cell type enhanced, 72.9 nCPM)
- KIAA1671: (cell type enhanced, 387.3 nCPM)
- KIF1C: (cell type enhanced, 140.2 nCPM)
- KLC4: (cell type enhanced, 103.6 nCPM)
- KLF4: (cell type enhanced, 645.1 nCPM)
- KLF5: (cell type enhanced, 990.8 nCPM)
- KRT18: (cell type enhanced, 3183.4 nCPM)
- KRT19: (cell type enhanced, 5383.5 nCPM)
- KRT20 (keratin 20): (cell type enhanced, 113.0 nCPM)
- KRT8 (keratin 8): (cell type enhanced, 8807.1 nCPM)
- KRTAP13-2: (cell type enriched, 16.9 nCPM)
- LAMA1 (laminin subunit alpha 1): (cell type enhanced, 126.5 nCPM)
- LAMA3: (cell type enhanced, 797.6 nCPM)
- LAMTOR4: (cell type enhanced, 852.4 nCPM)
- LDHD: (cell type enhanced, 73.2 nCPM)
- LEFTY1 (left-right determination factor 1): (cell type enhanced, 182.8 nCPM)
- LETM1: (cell type enhanced, 103.5 nCPM)
- LGALS2: (cell type enhanced, 755.0 nCPM)
- LGALS3: (cell type enhanced, 6455.8 nCPM)
- LGALS3BP: (cell type enhanced, 509.9 nCPM)
- LGALS4: (cell type enhanced, 5486.9 nCPM)
- LGALS9: (cell type enhanced, 184.1 nCPM)
- LIPH: (cell type enhanced, 638.9 nCPM)
- LLGL2 (LLGL scribble cell polarity complex component 2): (cell type enhanced, 580.7 nCPM)
- LPCAT4: (cell type enhanced, 90.0 nCPM)
- LRATD1: (cell type enhanced, 171.1 nCPM)
- LRRC19: (cell type enhanced, 129.4 nCPM)
- LRRC31: (cell type enhanced, 19.4 nCPM)
- LRRC66: (cell type enhanced, 17.2 nCPM)
- LSR (lipolysis stimulated lipoprotein receptor): (cell type enhanced, 294.5 nCPM)
- LTK: (cell type enhanced, 22.4 nCPM)
- LYPD8: (cell type enhanced, 20.9 nCPM)
- MACIR: (cell type enhanced, 64.7 nCPM)
- MAL2 (mal, T cell differentiation protein 2): (cell type enhanced, 544.5 nCPM)
- MALL: (cell type enhanced, 20.1 nCPM)
- MAMDC4: (cell type enhanced, 24.8 nCPM)
- MAPK13: (cell type enhanced, 139.1 nCPM)
- MAPK3: (cell type enhanced, 268.7 nCPM)
- MARVELD3 (MARVEL domain containing 3): (cell type enhanced, 151.6 nCPM)
- MATN1 (matrilin 1): (cell type enhanced, 23.2 nCPM)
- MBD3L3 (methyl-CpG binding domain protein 3 like 3): (cell type enhanced, 3.5 nCPM)
- MCOLN2: (cell type enhanced, 45.0 nCPM)
- MCRIP2: (cell type enhanced, 230.1 nCPM)
- MICAL2: (cell type enhanced, 370.5 nCPM)
- MICALL2: (cell type enhanced, 106.5 nCPM)
- MICOS10: (cell type enhanced, 344.0 nCPM)
- MIER3 (MIER family member 3): (cell type enhanced, 105.0 nCPM)
- MISP: (cell type enhanced, 703.5 nCPM)
- MMP15: (cell type enhanced, 86.1 nCPM)
- MNX1: (cell type enhanced, 20.5 nCPM)
- MOGAT2: (cell type enhanced, 70.5 nCPM)
- MOGAT3: (cell type enhanced, 97.9 nCPM)
- MPND: (cell type enhanced, 70.9 nCPM)
- MPST: (cell type enhanced, 517.0 nCPM)
- MRPL12: (cell type enhanced, 12.8 nCPM)
- MRPL23: (cell type enhanced, 174.7 nCPM)
- MRPL41 (mitochondrial ribosomal protein L41): (cell type enhanced, 592.4 nCPM)
- MRPL53: (cell type enhanced, 19.0 nCPM)
- MS4A12 (membrane spanning 4-domains A12): (cell type enriched, 1080.0 nCPM)
- MST1R: (cell type enhanced, 40.6 nCPM)
- MT-CO1: (cell type enhanced, 61581.5 nCPM)
- MT-CO2: (cell type enhanced, 40015.1 nCPM)
- MT-CO3: (cell type enhanced, 44370.7 nCPM)
- MT-ND1: (cell type enhanced, 18499.9 nCPM)
- MT-ND2: (cell type enhanced, 18264.0 nCPM)
- MT-ND4: (cell type enhanced, 31374.9 nCPM)
- MT1E: (cell type enhanced, 3162.8 nCPM)
- MT1F: (cell type enhanced, 789.9 nCPM)
- MT1G: (cell type enhanced, 4913.8 nCPM)
- MT1H: (cell type enhanced, 965.7 nCPM)
- MT1M: (cell type enhanced, 899.8 nCPM)
- MTFP1: (cell type enhanced, 33.2 nCPM)
- MTMR11: (cell type enhanced, 118.3 nCPM)
- MUC12: (cell type enhanced, 1215.1 nCPM)
- MUC13: (cell type enhanced, 1012.6 nCPM)
- MUC3A: (cell type enhanced, 178.5 nCPM)
- MUTYH: (cell type enhanced, 7.4 nCPM)
- MVD: (cell type enhanced, 140.3 nCPM)
- MVP: (cell type enhanced, 467.3 nCPM)
- MYH14: (cell type enhanced, 1267.1 nCPM)
- MYO15B: (cell type enhanced, 295.8 nCPM)
- MYO1D: (cell type enhanced, 1137.9 nCPM)
- MYO1E: (cell type enhanced, 1211.0 nCPM)
- MYO7B: (cell type enhanced, 196.1 nCPM)
- MYORG: (cell type enhanced, 48.6 nCPM)
- NAAA: (cell type enhanced, 161.9 nCPM)
- NANS: (cell type enhanced, 289.2 nCPM)
- NAPRT: (cell type enhanced, 246.9 nCPM)
- NAT1: (cell type enhanced, 30.0 nCPM)
- NAT2: (cell type enhanced, 16.4 nCPM)
- NBL1: (cell type enhanced, 340.7 nCPM)
- NDUFA1: (cell type enhanced, 1316.4 nCPM)
- NDUFA13: (cell type enhanced, 581.3 nCPM)
- NDUFB7: (cell type enhanced, 1005.9 nCPM)
- NDUFV2 (NADH:ubiquinone oxidoreductase core subunit V2): (cell type enhanced, 133.9 nCPM)
- NEDD4L: (cell type enhanced, 1863.6 nCPM)
- NEURL1B: (cell type enhanced, 94.7 nCPM)
- NGEF: (cell type enhanced, 68.6 nCPM)
- NHEJ1: (cell type enhanced, 29.0 nCPM)
- NHERF4: (cell type enhanced, 108.6 nCPM)
- NICOL1: (cell type enhanced, 379.4 nCPM)
- NLRC5: (cell type enhanced, 133.3 nCPM)
- NOL12 (nucleolar protein 12): (cell type enhanced, 17.3 nCPM)
- NOX1 (NADPH oxidase 1): (group enriched, 76.6 nCPM)
- NOXA1: (cell type enhanced, 61.7 nCPM)
- NOXO1: (cell type enhanced, 52.1 nCPM)
- NR1I2: (cell type enhanced, 26.8 nCPM)
- NR2F6: (cell type enhanced, 154.4 nCPM)
- NR5A2: (cell type enhanced, 246.8 nCPM)
- NRARP: (cell type enhanced, 151.7 nCPM)
- NT5C: (cell type enhanced, 218.2 nCPM)
- NXPE1: (group enriched, 535.4 nCPM)
- NXPE2: (cell type enhanced, 12.6 nCPM)
- NXPE4: (group enriched, 169.2 nCPM)
- OAF: (cell type enhanced, 139.2 nCPM)
- OAS1: (cell type enhanced, 128.5 nCPM)
- OASL: (cell type enhanced, 64.6 nCPM)
- OCIAD2: (cell type enhanced, 325.6 nCPM)
- OOEP: (cell type enhanced, 771.2 nCPM)
- OSBPL7 (oxysterol binding protein like 7): (cell type enhanced, 42.6 nCPM)
- OTOP2: (group enriched, 122.6 nCPM)
- OTOP3: (cell type enhanced, 5.6 nCPM)
- P2RX4: (cell type enhanced, 129.2 nCPM)
- PADI2: (cell type enhanced, 225.7 nCPM)
- PAPSS2: (cell type enhanced, 344.5 nCPM)
- PARM1: (cell type enhanced, 341.9 nCPM)
- PBLD: (cell type enhanced, 99.4 nCPM)
- PCK1: (group enriched, 723.5 nCPM)
- PCSK5: (cell type enhanced, 577.8 nCPM)
- PDE4C (phosphodiesterase 4C): (cell type enhanced, 10.3 nCPM)
- PFKL: (cell type enhanced, 234.9 nCPM)
- PHETA1: (cell type enhanced, 26.2 nCPM)
- PHGR1: (cell type enhanced, 54118.6 nCPM)
- PHLPP2: (cell type enhanced, 153.1 nCPM)
- PIGR: (cell type enhanced, 8431.4 nCPM)
- PIGZ: (cell type enhanced, 284.5 nCPM)
- PIP5K1B: (cell type enhanced, 581.3 nCPM)
- PKIB: (cell type enhanced, 900.5 nCPM)
- PKP3: (cell type enhanced, 249.2 nCPM)
- PLA2G10: (cell type enhanced, 150.9 nCPM)
- PLA2G4F: (cell type enhanced, 17.4 nCPM)
- PLAAT2: (cell type enhanced, 75.2 nCPM)
- PLAC8: (cell type enhanced, 1933.5 nCPM)
- PLCB3: (cell type enhanced, 47.9 nCPM)
- PLCD1: (cell type enhanced, 74.8 nCPM)
- PLCD3: (cell type enhanced, 160.3 nCPM)
- PLEKHG6: (cell type enhanced, 152.3 nCPM)
- PLEKHJ1: (cell type enhanced, 305.2 nCPM)
- PLGRKT: (cell type enhanced, 163.8 nCPM)
- PLS1: (cell type enhanced, 477.2 nCPM)
- POF1B: (cell type enhanced, 340.5 nCPM)
- POLD4: (cell type enhanced, 386.2 nCPM)
- PPARG: (cell type enhanced, 505.7 nCPM)
- PPP1R14D: (cell type enhanced, 288.3 nCPM)
- PPP1R1B: (cell type enhanced, 220.7 nCPM)
- PRAC1: (group enriched, 607.6 nCPM)
- PRAC2: (cell type enhanced, 22.1 nCPM)
- PRDX6: (cell type enhanced, 1455.3 nCPM)
- PRR15 (proline rich 15): (cell type enhanced, 198.1 nCPM)
- PRR15L: (cell type enhanced, 188.2 nCPM)
- PRR5L: (cell type enhanced, 88.3 nCPM)
- PRRG2: (cell type enhanced, 42.2 nCPM)
- PRSS12: (cell type enhanced, 76.5 nCPM)
- PRSS36: (cell type enhanced, 16.7 nCPM)
- PRSS8: (cell type enhanced, 293.6 nCPM)
- PTPRH: (cell type enhanced, 101.1 nCPM)
- PTPRR: (cell type enhanced, 137.3 nCPM)
- PWP2: (cell type enhanced, 4.9 nCPM)
- PYCARD: (cell type enhanced, 227.6 nCPM)
- PYGB: (cell type enhanced, 165.4 nCPM)
- QTRT1: (cell type enhanced, 191.8 nCPM)
- R3HDML: (cell type enhanced, 3.4 nCPM)
- RAB26: (cell type enhanced, 197.2 nCPM)
- RAB6D: (cell type enhanced, 1.5 nCPM)
- RAPGEFL1: (cell type enhanced, 113.1 nCPM)
- RASL11A: (cell type enhanced, 108.1 nCPM)
- RBBP8NL: (cell type enhanced, 56.1 nCPM)
- RDH5: (cell type enhanced, 8.0 nCPM)
- RETSAT: (cell type enhanced, 205.9 nCPM)
- RHBDL2: (cell type enhanced, 105.1 nCPM)
- RHOC: (cell type enhanced, 854.1 nCPM)
- RHOF: (cell type enhanced, 165.4 nCPM)
- RHPN2: (cell type enhanced, 436.6 nCPM)
- RIMKLA: (cell type enhanced, 41.0 nCPM)
- RIPK1: (cell type enhanced, 309.7 nCPM)
- RIPK3: (cell type enhanced, 2.8 nCPM)
- RNASE4: (cell type enhanced, 36.1 nCPM)
- RNASEK-C17orf49 (RNASEK-C17orf49 readthrough): (cell type enhanced, 4.0 nCPM)
- RNF186: (cell type enhanced, 81.2 nCPM)
- RNPEPL1: (cell type enhanced, 107.9 nCPM)
- ROMO1: (cell type enhanced, 621.2 nCPM)
- RPS17: (cell type enhanced, 1596.6 nCPM)
- RSAD2: (cell type enhanced, 138.2 nCPM)
- RUMY4: (cell type enhanced, 4.8 nCPM)
- S100A6: (cell type enhanced, 21095.2 nCPM)
- SACK1E: (cell type enhanced, 125.6 nCPM)
- SACK1G: (cell type enhanced, 36.8 nCPM)
- SAMD13 (sterile alpha motif domain containing 13): (cell type enhanced, 58.9 nCPM)
- SATB2: (cell type enhanced, 500.6 nCPM)
- SCNN1B: (cell type enhanced, 251.8 nCPM)
- SCO2: (cell type enhanced, 114.1 nCPM)
- SDCBP2: (cell type enhanced, 835.1 nCPM)
- SDSL (serine dehydratase like): (cell type enhanced, 51.0 nCPM)
- SECTM1: (cell type enhanced, 35.5 nCPM)
- SELENBP1: (cell type enhanced, 1398.6 nCPM)
- SELENOH (selenoprotein H): (cell type enhanced, 111.4 nCPM)
- SELENOP: (cell type enhanced, 1222.9 nCPM)
- SEMA4G: (cell type enhanced, 73.7 nCPM)
- SEMA6A: (cell type enhanced, 257.7 nCPM)
- SEPHS2: (cell type enhanced, 213.0 nCPM)
- SERINC2: (cell type enhanced, 494.0 nCPM)
- SGK2: (cell type enhanced, 100.2 nCPM)
- SH3BGRL3: (cell type enhanced, 1845.5 nCPM)
- SHROOM1 (shroom family member 1): (cell type enhanced, 106.4 nCPM)
- SIAE: (cell type enhanced, 107.7 nCPM)
- SIRT6: (cell type enriched, 261.6 nCPM)
- SLC10A5 (solute carrier family 10 member 5): (cell type enhanced, 5.1 nCPM)
- SLC17A4: (cell type enhanced, 156.4 nCPM)
- SLC20A1: (cell type enhanced, 373.5 nCPM)
- SLC25A1: (cell type enhanced, 142.9 nCPM)
- SLC25A10: (cell type enhanced, 48.2 nCPM)
- SLC25A23: (cell type enhanced, 148.3 nCPM)
- SLC25A34: (cell type enhanced, 13.3 nCPM)
- SLC25A5: (cell type enhanced, 1652.3 nCPM)
- SLC26A2: (group enriched, 2057.7 nCPM)
- SLC26A3: (group enriched, 4022.8 nCPM)
- SLC26A6: (cell type enhanced, 59.1 nCPM)
- SLC27A4: (cell type enhanced, 571.6 nCPM)
- SLC28A2: (cell type enhanced, 46.4 nCPM)
- SLC30A10: (cell type enhanced, 159.3 nCPM)
- SLC35G1: (cell type enhanced, 34.1 nCPM)
- SLC4A4: (cell type enhanced, 579.5 nCPM)
- SLC51A: (cell type enhanced, 66.1 nCPM)
- SLC51B: (group enriched, 335.8 nCPM)
- SLC52A3: (cell type enhanced, 30.3 nCPM)
- SLC67A1: (cell type enhanced, 198.8 nCPM)
- SLC6A7: (cell type enhanced, 32.4 nCPM)
- SLC6A8: (cell type enhanced, 179.3 nCPM)
- SLC9A2: (cell type enhanced, 152.7 nCPM)
- SMIM22: (cell type enhanced, 2039.1 nCPM)
- SMIM31: (cell type enhanced, 151.2 nCPM)
- SMIM32: (group enriched, 26.1 nCPM)
- SMIM44: (cell type enhanced, 1.5 nCPM)
- SMPD1: (cell type enhanced, 78.8 nCPM)
- SMPDL3A: (cell type enhanced, 179.4 nCPM)
- SMPDL3B: (cell type enhanced, 58.1 nCPM)
- SNRPD3 (small nuclear ribonucleoprotein D3 polypeptide): (cell type enhanced, 55.2 nCPM)
- SNX15: (cell type enhanced, 5.9 nCPM)
- SOWAHA: (cell type enhanced, 27.7 nCPM)
- SOWAHB: (cell type enhanced, 14.1 nCPM)
- SPATS2L: (cell type enhanced, 785.7 nCPM)
- SPIB: (group enriched, 90.1 nCPM)
- SPIRE2: (cell type enhanced, 97.2 nCPM)
- SPR: (cell type enhanced, 83.7 nCPM)
- SQOR: (cell type enhanced, 339.0 nCPM)
- SQSTM1 (sequestosome 1): (cell type enhanced, 455.7 nCPM)
- SRI: (cell type enhanced, 1442.1 nCPM)
- ST14: (cell type enhanced, 540.5 nCPM)
- ST6GALNAC1: (cell type enhanced, 132.7 nCPM)
- STAP2: (cell type enhanced, 356.0 nCPM)
- STBD1: (cell type enhanced, 7.1 nCPM)
- STX19: (cell type enhanced, 73.0 nCPM)
- STYK1: (cell type enhanced, 53.8 nCPM)
- SULT1B1: (cell type enhanced, 285.1 nCPM)
- SYNPO: (cell type enhanced, 64.1 nCPM)
- TAC3: (cell type enhanced, 19.8 nCPM)
- TACO1: (cell type enhanced, 16.5 nCPM)
- TAX1BP3: (cell type enhanced, 338.0 nCPM)
- TCEA3: (cell type enhanced, 166.7 nCPM)
- TCF7L2: (cell type enhanced, 890.0 nCPM)
- TCTA: (cell type enhanced, 79.4 nCPM)
- TDP2: (cell type enhanced, 526.7 nCPM)
- TEDC1: (cell type enhanced, 26.5 nCPM)
- THOP1: (cell type enhanced, 127.3 nCPM)
- TICAM1: (cell type enhanced, 262.2 nCPM)
- TINAG: (group enriched, 119.0 nCPM)
- TJP3: (cell type enhanced, 257.4 nCPM)
- TLCD1: (cell type enhanced, 55.3 nCPM)
- TLDC2 (TBC/LysM-associated domain containing 2): (cell type enhanced, 42.0 nCPM)
- TMC4: (cell type enhanced, 51.9 nCPM)
- TMCC3: (cell type enhanced, 253.4 nCPM)
- TMEM106C (transmembrane protein 106C): (cell type enhanced, 210.1 nCPM)
- TMEM139: (cell type enhanced, 40.9 nCPM)
- TMEM141: (cell type enhanced, 82.4 nCPM)
- TMEM150B: (cell type enhanced, 17.1 nCPM)
- TMEM171: (cell type enhanced, 115.5 nCPM)
- TMEM176A: (cell type enhanced, 344.1 nCPM)
- TMEM176B: (cell type enhanced, 399.9 nCPM)
- TMEM236: (cell type enhanced, 141.9 nCPM)
- TMEM37: (cell type enhanced, 127.1 nCPM)
- TMEM44: (cell type enhanced, 43.3 nCPM)
- TMEM45B: (cell type enhanced, 406.1 nCPM)
- TMEM54: (cell type enhanced, 1522.0 nCPM)
- TMEM72: (cell type enhanced, 27.9 nCPM)
- TMEM82: (group enriched, 51.2 nCPM)
- TMIGD1: (group enriched, 305.1 nCPM)
- TMPRSS2: (cell type enhanced, 465.3 nCPM)
- TMPRSS4: (cell type enhanced, 293.1 nCPM)
- TMT1B: (cell type enhanced, 33.8 nCPM)
- TMUB1 (transmembrane and ubiquitin like domain containing 1): (cell type enhanced, 115.2 nCPM)
- TNFRSF10D: (cell type enhanced, 152.1 nCPM)
- TNFRSF11A: (cell type enhanced, 60.9 nCPM)
- TNFSF15: (cell type enhanced, 29.9 nCPM)
- TOR4A: (cell type enhanced, 34.5 nCPM)
- TP53INP2: (cell type enhanced, 117.1 nCPM)
- TPMT: (cell type enhanced, 201.5 nCPM)
- TPRN: (cell type enhanced, 138.0 nCPM)
- TRAPPC14: (cell type enhanced, 19.1 nCPM)
- TRIM15: (cell type enhanced, 1.9 nCPM)
- TRIM31: (cell type enhanced, 14.7 nCPM)
- TRPM4: (cell type enhanced, 189.8 nCPM)
- TRPM6: (cell type enhanced, 219.6 nCPM)
- TRPV3: (cell type enhanced, 20.0 nCPM)
- TSPAN1: (cell type enhanced, 1953.6 nCPM)
- TSPAN15: (cell type enhanced, 127.4 nCPM)
- TSPAN3: (cell type enhanced, 471.7 nCPM)
- TSPAN8: (cell type enhanced, 2747.0 nCPM)
- TST: (cell type enhanced, 527.0 nCPM)
- TSTD1: (cell type enhanced, 377.9 nCPM)
- TTC38: (cell type enhanced, 86.8 nCPM)
- TUBAL3: (group enriched, 15.5 nCPM)
- UGDH: (cell type enhanced, 642.3 nCPM)
- UGT2B17: (group enriched, 150.6 nCPM)
- UQCR11: (cell type enhanced, 1421.0 nCPM)
- UQCRC1: (cell type enhanced, 545.6 nCPM)
- UQCRQ: (cell type enhanced, 1930.9 nCPM)
- URAD: (cell type enhanced, 58.5 nCPM)
- USH1C (USH1 protein network component harmonin): (cell type enhanced, 219.8 nCPM)
- VDR: (cell type enhanced, 182.3 nCPM)
- VIL1: (cell type enhanced, 251.7 nCPM)
- VILL: (cell type enhanced, 187.9 nCPM)
- VIPR1: (cell type enhanced, 94.1 nCPM)
- VSIG2: (cell type enhanced, 472.6 nCPM)
- ZBTB7B: (cell type enhanced, 110.3 nCPM)
- ZC3H12D (zinc finger CCCH-type containing 12D): (cell type enhanced, 12.7 nCPM)
- ZDHHC12: (cell type enhanced, 151.0 nCPM)
- ZFAND2B: (cell type enhanced, 116.2 nCPM)
- ZNF165: (cell type enhanced, 152.0 nCPM)
- ZNF296: (cell type enhanced, 27.9 nCPM)
- ZNF575: (cell type enhanced, 31.1 nCPM)
- ZNF768 (zinc finger protein 768): (cell type enhanced, 47.9 nCPM)
